Organism: Homo sapiens
Source: Probes & Drugs

Targets (21):
- ABCB11 (ATP binding cassette subfamily B member 11): biochemical pActivity 4.79
- ABCC1 (ATP binding cassette subfamily C member 1 (ABCC1 blood group)): inhibitor
- ABCC2 (ATP binding cassette subfamily C member 2): inhibitor
- ALDH1A1 (aldehyde dehydrogenase 1 family member A1): biochemical pActivity 6.1
- ALOX12 (arachidonate 12-lipoxygenase, 12S type): biochemical pActivity 4.55
- CYP2C9 (cytochrome P450 family 2 subfamily C member 9): biochemical pActivity 5.0
- CYP3A4 (cytochrome P450 family 3 subfamily A member 4): biochemical pActivity 5.2
- FFP: biochemical pActivity 4.68
- FPR1 (formyl peptide receptor 1): antagonist; biochemical pActivity 5.0
- HPGD (15-hydroxyprostaglandin dehydrogenase): biochemical pActivity 4.9
- HSD17B10 (hydroxysteroid 17-beta dehydrogenase 10): biochemical pActivity 4.9
- KDM4E (lysine demethylase 4E): biochemical pActivity 4.88
- KMT2A (lysine methyltransferase 2A): biochemical pActivity 5.6
- LMNA (lamin A/C): biochemical pActivity 4.5
- MAPT (microtubule associated protein tau): biochemical pActivity 4.75
- MEN1 (menin 1): biochemical pActivity 5.6
- NAPRT (nicotinate phosphoribosyltransferase): biochemical pActivity 9.3
- NR1I2 (nuclear receptor subfamily 1 group I member 2): activator; biochemical pActivity 4.54
- RORC (RAR related orphan receptor C): biochemical pActivity 4.68
- SLC22A12 (solute carrier family 22 member 12): inhibitor; biochemical pActivity 4.0; cellular pActivity 4.0; drug target
- TGR: biochemical pActivity 5.6

Compound: SULFINPYRAZONE
